# Leukemia_Chng06_21genes

Organism: Homo sapiens
Source: GeneSigDB
Tissue: Leukemia
Study organism: Human
Platform: Affymetrix human genome U133 (HG-U133A and HG-133B)
Source paper: PMID 16804116, Table21

Table 2. Genes with unique gene-expression profile in WM The top 10 up- and down-regulated genes plus other genes of interest are shown.

Genes (20):
CD1C, CHRNA4, CLDN1, CST4, GPER1, GPSM2, IL6, KLF13, LY9, MLXIPL, NREP, NRGN, NSD2, OPRK1, OSBPL3, PDE1C, PDZK1IP1, RP11-48B14.2, SLC2A3, SPATS2L
